Signature: StemCell_Ding08_50genes
Species: Homo sapiens
Database: GeneSigDB
Description: Table 2: The top 50 preferentially overexpressed transcripts in the limbus that were selected according to the ranking of the average ratio of expression level.
Tissue: Stem Cell
Study organism: Human
Platform: affy_U133Plus2
Source paper: PMID 18989386, Table21

Genes (49):
- ADCY1 (adenylate cyclase 1)
- ADGRB3 (adhesion G protein-coupled receptor B3)
- C1orf74 (chromosome 1 open reading frame 74)
- CDH6 (cadherin 6)
- COCH (cochlin)
- COL8A1 (collagen type VIII alpha 1 chain)
- DCT (dopachrome tautomerase)
- DSG3 (desmoglein 3)
- EPS8L1 (EPS8 signaling adaptor L1)
- ERC2 (ELKS/RAB6-interacting/CAST family member 2)
- FAM107B (family with sequence similarity 107 member B)
- GNB4 (G protein subunit beta 4)
- GPX2 (glutathione peroxidase 2)
- HPGD (15-hydroxyprostaglandin dehydrogenase)
- JUN (Jun proto-oncogene, AP-1 transcription factor subunit)
- KCNA2 (potassium voltage-gated channel subfamily A member 2)
- KRT13 (keratin 13)
- LHFPL3 (LHFPL tetraspan subfamily member 3)
- LRP11 (LDL receptor related protein 11)
- MKX (mohawk homeobox)
- MLANA (melan-A)
- MYBPC1 (myosin binding protein C1)
- NALF1 (NALCN channel auxiliary factor 1)
- NTNG1 (netrin G1)
- PAX3 (paired box 3)
- PCDH9 (protocadherin 9)
- PCK1 (phosphoenolpyruvate carboxykinase 1)
- PENK (proenkephalin)
- PLP1 (proteolipid protein 1)
- PTN (pleiotrophin)
- RBP4 (retinol binding protein 4)
- ROBO2 (roundabout guidance receptor 2)
- SCG2 (secretogranin II)
- SCN2B (sodium voltage-gated channel beta subunit 2)
- SLC16A6 (solute carrier family 16 member 6)
- SLC28A3 (solute carrier family 28 member 3)
- SLC35F3 (solute carrier family 35 member F3)
- SLC7A2 (solute carrier family 7 member 2)
- STEAP1 (STEAP family member 1)
- SUSD4 (sushi domain containing 4)
- TDH (L-threonine dehydrogenase (pseudogene))
- TDRP (testis development related protein)
- TNC (tenascin C)
- TNFRSF19 (TNF receptor superfamily member 19)
- TYR (tyrosinase)
- TYRP1 (tyrosinase related protein 1)
- VLDLR (very low density lipoprotein receptor)
- WIF1 (Wnt inhibitory factor 1)
- ZNF236 (zinc finger protein 236)
